# autosomal recessive pyridoxine-refractory sideroblastic anemia 2

Organism: Xenopus tropicalis
Source: Alliance of Genome Resources disease annotations
Evidence codes: IEA electronic annotation

A sideroblastic anemia that is characterized by microcytic hypochromic anemia and iron overload, and has material basis in autosomal recessive inheritance of mutation in the SLC25A38 gene.

Associated genes (1):
- slc25a38 (solute carrier family 25 member 38): implicated via orthology, IEA based on SLC25A38 (Hsa)

Identifier: DOID:0060065
Synonyms: autosomal recessive pyridoxine-refractory sideroblastic anaemia 2; pyridoxine-refractory autosomal recessive sideroblastic anaemia; pyridoxine-refractory autosomal recessive sideroblastic anemia; pyridoxine-refractory sideroblastic anemia 2; SIDBA2; SIDEROBLASTIC ANEMIA 2
Parent terms: is a autosomal recessive disease; is a sideroblastic anemia
